microRNA set: SLC22A4
Species: Homo sapiens
Database: miEAA, NPInter mature

microRNAs (8):
- hsa-miR-125b-2-3p
- hsa-miR-128-3p
- hsa-miR-1289
- hsa-miR-183-3p
- hsa-miR-18a-3p
- hsa-miR-505-3p
- hsa-miR-593-3p
- hsa-miR-942-5p
